Organism: Homo sapiens
Source: Harmonizome dataset HuGE Navigator Gene-Phenotype Associations
Set type: phenotype
Association: gene-phenotype associations by automated GWAS curation
Measurement: genetic association by text-mining

Genes (14):
- CD14 (CD14 molecule)
- FCGR2A (Fc gamma receptor IIa)
- FCGR2B (Fc gamma receptor IIb)
- FCGR3A (Fc gamma receptor IIIa)
- IL10 (interleukin 10)
- IL1B (interleukin 1 beta)
- IL6 (interleukin 6)
- MMP13 (matrix metallopeptidase 13)
- MMP14 (matrix metallopeptidase 14)
- MMP2 (matrix metallopeptidase 2)
- MMP3 (matrix metallopeptidase 3)
- MMP9 (matrix metallopeptidase 9)
- TIMP2 (TIMP metallopeptidase inhibitor 2)
- TNF (tumor necrosis factor)

Set: Periapical Periodontitis
